Organism: Homo sapiens
Source: Enrichr library DepMap CRISPR GeneDependency CellLines 2023
Set type: genes whose CRISPR knockout reduces the fitness of a cancer cell line
Resource: https://depmap.org/

Genes (221):
AAAS, ADAT3, AIFM1, AKR7A3, ANAPC13, AQP7, ARPP19, ATP5ME, ATP5MG, ATP5PF, ATP5PO, ATP7A, ATXN10, BAZ1B, BET1, BMF, BORCS8, BRAP, BRAT1, BRI3, C16orf86, C17orf58, C1QBP, C3orf38, CAD,
CAMLG, CAND1, CCDC43, CCL5, CCS, CDC42SE1, CDK6, CEND1, CEP131, CEP55, CIP2A, CIT, CMC1, CNN2, CNOT2, CNTNAP1, COA3, COASY, COX6C, CPAMD8, CUL2, CWC25, DAXX, DBNDD1, DCAF15,
DDX1, DNAJB6, DPY19L2, DROSHA, DSCC1, EAF1, EPOP, ESCO2, FAHD2A, FAM50A, FKBP1A, G6PD, GCN1, GJA3, GLMN, GMNN, GNAQ, GOLGA6B, GOLGA8M, GOLGA8N, GSDMA, GZMH, HAPLN2, HEATR3, HEATR6,
HEMK2, HEXIM1, HIGD2A, HNRNPA1, HNRNPR, HSPA13, HUS1, ICE2, IER3IP1, IMPDH2, INTS13, IPO4, IPO5, JAZF1, JMJD6, KIF14, KPNA2, KRAS, KRT33A, KRT72, KRTAP10-9, KRTAP4-3, LAMTOR1, LAMTOR4, LARP7,
LEMD2, LENG8, LGALS7B, LGALS9, LLPH, LRRC37A2, LRRC37A3, LRRC37B, MAEA, MBTPS2, MDM2, MDM4, METTL1, MICOS10, MIMS1, MIOS, MKRN1, MRPL50, MXRA7, MYBL2, MYO1H, NAA35, NAF1, NASP, NDE1,
NDUFA5, NFE2L2, NFE2L3, NME2, NONO, NR2C2AP, NUTM2A, OR2T2, OR4C46, OR4N2, ORC3, PDCD5, PDCD6IP, PGM5, PHF12, PLEKHM1, PNKP, POC1A, POLR1G, POLR2M, PPIH, PPM1D, PPM1G, PRKRIP1, PSME3,
PSMF1, PSMG1, PTBP1, PYM1, RARS2, RASA4, RBBP7, RBIS, RBM10, RBM23, REV3L, RMI2, RNASEH2C, RP9, RPL22L1, RPRD1B, RRAGA, RTRAF, RTTN, SCYL1, SEC62, SLC25A41, SLX9, SMIM3, SNRNP48,
SOCS3, SOWAHC, SREBF1, STARD7, STEEP1, STN1, SV2A, SYNCRIP, SYT2, TAPT1, TEDC1, TEN1, THAP5, TMSB10, TMX2, TNFRSF8, TNNT2, TRAF7, TRIM61, TRMT61A, TSC2, TSC22D2, TSEN34, TSLIG3B, TSPYL5,
TUBB4B, TUBD1, TUBE1, UBA5, UBE2S, UFM1, UMPS, UXS1, VEZT, VTI1B, WDR26, WDR73, WHAMM, WRAP73, XRCC2, ZC3H3, ZFAND5, ZFC3H1, ZNF468, ZNF622, ZNF687

Gene set: NCI-H460
